Set: RPS18
Species: Homo sapiens
Database: Harmonizome dataset Pathway Commons Protein-Protein Interactions
Description: ribosomal protein S18. Ribosomes, the organelles that catalyze protein synthesis, consist of a small 40S subunit and a large 60S subunit. Together these subunits are composed of 4 RNA species and approximately 80 structurally distinct proteins. This gene encodes a ribosomal protein that is a component of the 40S subunit. The protein belongs to the S13P family of ribosomal proteins. It is located in the cytoplasm. The gene product of the E. coli ortholog (ribosomal protein S13) is involved in the binding of fMet-tRNA, and thus, in the initiation of translation. This gene is an ortholog of mouse Ke3. As is typical for genes encoding ribosomal proteins, there are multiple processed pseudogenes of this gene dispersed through the genome. [provided by RefSeq, Jul 2008] (NCBI Entrez Gene Database, 6222)
Link: http://www.ncbi.nlm.nih.gov/gene/6222
Set type: interacting protein
Association: protein-protein associations from low-throughput or high-throughput protein-protein interaction data
Measurement: association by data aggregation

Genes (2235):
A1CF, AAK1, AAMP, AARS1, ABCC5, ABCD3, ABCE1, ABCF1, ABCF3, ABLIM1, ABLIM3, ABT1, ACACA, ACAD11, ACADM, ACAT1, ACIN1, ACLY, ACO2, ACOT8, ACOT9, ACOX1, ACP1, ACSM2B, ACSM3,
ACTA2, ACTB, ACTBL2, ACTC1, ACTG1, ACTG2, ACTL6A, ACTN1, ACTN3, ACTN4, ACTR1A, ACTR2, ACTR3, ADAMTSL4, ADAR, ADD1, ADD3, ADK, ADNP, AFDN, AFG2A, AFG2B, AGBL1, AGK, AGL,
AGO1, AGO2, AGO3, AGO4, AGRN, AHCY, AHNAK, AHSA1, AIFM1, AIMP1, AIMP2, AK2, AKAP1, AKAP11, AKAP5, AKAP7, AKAP8, AKAP8L, AKAP9, AKR7A2, ALB, ALDH18A1, ALDH2, ALDH3A2, ALDH9A1,
ALDOA, ALDOC, ALYREF, AMPD1, ANAPC1, ANAPC5, ANK2, ANKFY1, ANKHD1, ANKRD17, ANKRD30B, ANLN, ANO5, ANP32A, ANP32B, ANXA1, ANXA2, ANXA4, ANXA6, ANXA7, AP1B1, AP2A1, AP2B1, AP2M1, AP2S1,
AP3B1, APBB1IP, APEX1, API5, APOB, APOBEC3B, APOBEC3C, APOE, APP, APRT, AQR, ARAP1, ARCN1, ARF1, ARF4, ARF5, ARFGEF2, ARG1, ARHGEF1, ARHGEF2, ARID1A, ARL2, ARPC1A, ARPC2, ARPC3,
ARPC4, ARPC5, ARRB1, ASAH1, ASB2, ASCC2, ASCC3, ASF1A, ASF1B, ASPH, ATAD3A, ATAD3C, ATG16L1, ATG2A, ATG3, ATG4B, ATG7, ATIC, ATM, ATP1A2, ATP2A2, ATP5F1A, ATP5F1B, ATP5F1C, ATP5F1D,
ATP5ME, ATP5MG, ATP5PB, ATP5PD, ATP5PO, ATP6V0A1, ATP6V1D, ATP6V1G2, ATR, ATRX, ATXN2L, AUH, AURKA, AURKB, AZGP1, AZI2, BABAM1, BAG2, BAG4, BAIAP2L1, BANF1, BASP1, BAZ1A, BCAP31, BCAS2,
BCKDHA, BCL2L2-PABPN1, BCL7C, BCLAF1, BICD1, BLM, BLVRB, BMP2K, BMS1, BOLA2, BPIFC, BRD8, BRIX1, BTAF1, BUB1, BUB1B, BUB3, BUD23, BUD31, BYSL, BZW1, BZW2, C18orf32, C19orf53, C1QBP,
C8orf33, CACYBP, CAD, CALCOCO2, CALM1, CALML5, CALR, CAMK1D, CAMK2D, CAMK2G, CAMKK2, CAMSAP3, CAND1, CANX, CAPG, CAPN1, CAPNS1, CAPRIN1, CAPZA1, CAPZB, CARM1, CAT, CAVIN1, CAVIN3, CBL,
CBLB, CBR1, CBR3, CBS, CBX3, CBX5, CC2D1A, CCAR1, CCDC106, CCDC124, CCDC59, CCDC86, CCDC88C, CCM2L, CCNB1, CCNT1, CCT2, CCT3, CCT4, CCT5, CCT6A, CCT7, CCT8, CD2AP, CD4,
CD59, CD81, CDA, CDC16, CDC23, CDC27, CDC37, CDC42, CDC5L, CDC73, CDIPT, CDK1, CDK12, CDK2, CDK2AP1, CDK3, CDK4, CDK5RAP2, CDK9, CDKN2AIP, CDSN, CDYL, CELF1, CELF2, CENPV,
CEP250, CEP57, CFAP410, CFL1, CFL2, CGGBP1, CGN, CHCHD1, CHCHD3, CHD1L, CHD3, CHD4, CHD7, CHD8, CHEK1, CHERP, CHLSN, CHM, CHMP2A, CHMP4B, CHTF18, CHTOP, CIRBP, CKAP4, CKAP5,
CKB, CLASP2, CLCF1, CLIC1, CLP1, CLPB, CLPX, CLTA, CLTC, CLTCL1, CMAS, CMBL, CMSS1, CNBP, CNN1, CNN3, CNOT1, CNP, CNTRL, COA6, COASY, COBLL1, COIL, COL17A1, COL8A1,
COLGALT1, COPA, COPB1, COPB2, COPE, COPG1, COPG2, COPS3, COPS5, COPS6, CORO1B, CORO1C, COXFA4, CPNE3, CPOX, CPSF1, CPSF2, CPSF3, CPSF4, CPSF6, CPSF7, CPT1A, CRKL, CRYBG1, CSDE1,
CSE1L, CSK, CSNK1A1, CSNK2A1, CSNK2B, CSTA, CSTB, CSTF1, CSTF2, CSTF3, CTCF, CTNNA1, CTNNB1, CTNND1, CTPS1, CTSA, CTSD, CTSH, CTTN, CUL1, CUL2, CUL3, CUL4A, CUL4B, CWC15,
CWC27, CWF19L1, CWF19L2, CYCS, CYP2C8, CYP4Z2P, DAP3, DAPK3, DARS1, DARS2, DAZAP1, DBN1, DBR1, DBT, DCD, DCTN1, DCTN2, DCXR, DDB1, DDB2, DDOST, DDR1, DDRGK1, DDX1, DDX17,
DDX18, DDX19A, DDX19B, DDX20, DDX21, DDX23, DDX24, DDX27, DDX28, DDX39A, DDX39B, DDX3X, DDX3Y, DDX41, DDX42, DDX46, DDX47, DDX5, DDX50, DDX54, DDX55, DDX56, DDX6, DECR1, DEPDC7,
DGAT2L7P, DHCR24, DHCR7, DHRS2, DHRS7, DHX15, DHX16, DHX30, DHX36, DHX38, DHX57, DHX8, DHX9, DIAPH1, DIAPH3, DIDO1, DIS3, DKC1, DLAT, DLD, DLGAP4, DLST, DMAP1, DNAAF4, DNAH1,
DNAJA1, DNAJA2, DNAJA3, DNAJB1, DNAJB11, DNAJB5, DNAJB6, DNAJC10, DNAJC13, DNAJC7, DNAJC9, DNM1L, DNM2, DNMT1, DNTTIP1, DOCK1, DOCK2, DOK1, DOK6, DOK7, DPF2, DPY30, DR1, DRAP1, DRG1,
DSC1, DSC2, DSG1, DSG4, DSP, DST, DTYMK, DUS3L, DUT, DYNC1H1, DYNC1I2, DYNC1LI1, DYNC1LI2, DYNC2H1, DYNLL1, EBNA1BP2, ECH1, ECPAS, EDC4, EEA1, EEF1A1, EEF1A1P5, EEF1A2, EEF1B2, EEF1D,
EEF1E1, EEF1G, EEF2, EEFSEC, EFTUD2, EGFR, EHD1, EHD4, EHHADH, EHMT2, EIF1AX, EIF2A, EIF2AK2, EIF2S1, EIF2S2, EIF2S3, EIF3A, EIF3B, EIF3C, EIF3CL, EIF3D, EIF3E, EIF3F, EIF3G, EIF3H,
EIF3I, EIF3K, EIF3L, EIF3M, EIF4A1, EIF4A2, EIF4A3, EIF4B, EIF4E, EIF4G1, EIF4G2, EIF4H, EIF5, EIF5A, EIF5A2, EIF5AL1, EIF5B, EIF6, ELAVL1, EMD, EMG1, EML4, ENAH, ENO1, ENO2,
ENY2, EPB41, EPB41L1, EPB41L2, EPB41L5, EPDR1, EPN1, EPPK1, EPRS1, EPS15, EPS15L1, EPS8L2, ERG, ERH, ERI1, ERLIN1, ERRFI1, ESD, ESF1, ESR1, ESR2, ESRP2, ESYT1, ESYT2, ETF1,
ETV6, EWSR1, EXOC1, EXOC2, EXOC3, EXOC4, EXOC5, EXOC7, EXOSC1, EXOSC10, EXOSC2, EXOSC3, EXOSC4, EXOSC5, EXOSC6, EXOSC9, EZR, F7, FABP5, FAM120A, FAM91A1, FANCI, FAR1, FARP1, FARSB,
FASN, FASTKD2, FAU, FBL, FBXL13, FBXO22, FCF1, FEN1, FER, FERMT1, FERMT3, FGFBP1, FHOD1, FIP1L1, FKBP4, FLCN, FLG, FLG2, FLII, FLNA, FLNB, FLNC, FLOT1, FMR1, FN1,
FNIP1, FSCN1, FTO, FTSJ3, FUBP1, FUBP3, FUS, FXR1, FXR2, FYTTD1, G3BP1, G3BP2, GABARAP, GABARAPL1, GABARAPL2, GAK, GALK1, GANAB, GAPDH, GAR1, GARS1, GART, GATAD2A, GATAD2B, GCC2,
GCDH, GCN1, GEMIN4, GEMIN5, GFAP, GGCT, GIGYF1, GLA, GLRX3, GLUD1, GM2A, GMFB, GMPPA, GMPS, GNA14, GNAI2, GNAI3, GNB1L, GNB3, GNL2, GNL3, GOLGA2, GOLGA3, GOLGA4, GOLGA7,
GOLGB1, GP1BB, GPATCH4, GPC4, GPC6, GPI, GPKOW, GPRC5A, GPS1, GRB2, GRB7, GRPEL1, GRSF1, GRWD1, GSDME, GSK3A, GSK3B, GSN, GSPT1, GSTK1, GSTM1, GSTM3, GSTP1, GTF2B, GTF2E1,
GTF2E2, GTF2I, GTF3C1, GTF3C2, GTF3C3, GTF3C4, GTF3C5, GTPBP1, GTPBP10, GTPBP4, GUCY2F, GUF1, GULP1, GVINP1, GYG1, GYS1, H1-0, H1-1, H1-10, H1-2, H1-3, H1-4, H1-5, H1-6, H2AC12,
H2AC13, H2AC14, H2AC19, H2AC20, H2AC25, H2AC4, H2AC6, H2AC7, H2AJ, H2AX, H2AZ2, H2BC1, H2BC11, H2BC12, H2BC12L, H2BC13, H2BC14, H2BC15, H2BC17, H2BC18, H2BC21, H2BC26, H2BC3, H2BC5, H2BC7,
H2BC9, H3-3A, H3-4, H3C15, H3C2, H4C6, HACD3, HADH, HADHA, HADHB, HARS1, HARS2, HAT1, HAX1, HBA2, HBE1, HBG1, HBG2, HBS1L, HBZ, HCFC1, HCFC2, HDAC1, HDAC2, HDAC6,
HDLBP, HEATR1, HEATR4, HEBP1, HELLS, HEXIM1, HEXIM2, HIP1, HIP1R, HIRA, HK2, HKDC1, HLA-B, HLTF, HMGA1, HMGB1, HMGB2, HMGB3, HNF4A, HNRNPA0, HNRNPA1, HNRNPA1L2, HNRNPA2B1, HNRNPA3, HNRNPAB,
HNRNPC, HNRNPCL1, HNRNPD, HNRNPDL, HNRNPF, HNRNPH1, HNRNPH2, HNRNPH3, HNRNPK, HNRNPL, HNRNPLL, HNRNPM, HNRNPR, HNRNPU, HNRNPUL1, HNRNPUL2, HP1BP3, HPRT1, HPSE, HR, HRNR, HS2ST1, HSD17B10, HSD17B4, HSDL2,
HSP90AA1, HSP90AA2P, HSP90AB1, HSP90B1, HSPA12A, HSPA1B, HSPA1L, HSPA2, HSPA4, HSPA4L, HSPA5, HSPA6, HSPA7, HSPA8, HSPA9, HSPB1, HSPD1, HSPE1, HSPH1, HTATSF1, HTR7, HTRA1, HYOU1, IARS1, ICAM1,
IDS, IFI16, IGF2BP1, IGF2BP2, IGF2BP3, IGF2R, IGHG1, IGHG2, IGHM, IGKV1-5, IGSF8, IK, IKBKE, IL25, ILF2, ILF3, ILK, IMMT, IMP3, IMPDH2, INPPL1, INTS1, INTS12, INTS13, INTS3,
IPO5, IPO7, IPO8, IPO9, IQGAP1, IQGAP2, IRGQ, IRS4, ISG20L2, IST1, ISY1, ITGA4, ITGA5, ITGB4, ITPR3, ITSN2, JAK1, JUP, KANK2, KARS1, KATNAL2, KBTBD6, KCNAB1, KCNAB2, KCNH2,
KCTD12, KDM1A, KEAP1, KHDRBS1, KHSRP, KIDINS220, KIF11, KIF21A, KIF27, KIF2A, KIF2C, KIF4A, KIFBP, KIFC1, KLB, KMT2D, KMT5C, KNDC1, KPNA1, KPNA2, KPNB1, KRI1, KRR1, KRT1, KRT10,
KRT13, KRT14, KRT15, KRT16, KRT17, KRT18, KRT19, KRT2, KRT24, KRT3, KRT31, KRT33B, KRT35, KRT4, KRT5, KRT6A, KRT6B, KRT6C, KRT7, KRT71, KRT73, KRT75, KRT76, KRT77, KRT78,
KRT8, KRT80, KRT82, KRT85, KRT9, KTI12, KTN1, KYAT3, LACTB, LAD1, LAMA5, LAMB1, LAMB2, LAMTOR3, LANCL1, LARP1, LARP1B, LARP4, LARP4B, LARS1, LAS1L, LCK, LDHA, LDHB, LDLRAP1,
LETM2, LGALS1, LGALS3BP, LGALS7B, LGMN, LIG3, LIMA1, LIMS1, LIN28B, LIN7A, LIN7C, LLGL1, LLGL2, LLPH, LMNA, LMNB1, LMO7, LONP1, LRPPRC, LRRC1, LRRC15, LRRC40, LRRC47, LRRC59, LRRFIP2,
LRRK2, LRWD1, LSG1, LSM1, LSM12, LSM14A, LSM14B, LSM2, LSM3, LSM4, LSM6, LSM7, LUC7L, LUC7L2, LUC7L3, LUZP1, LYAR, LYPLA1, LYPLA2, LYZ, MACF1, MACROD1, MACROH2A1, MAD1L1, MAGED1,
MAGED2, MAGT1, MAP1B, MAP1S, MAP2, MAP2K2, MAP2K3, MAP2K7, MAP3K11, MAP3K14, MAP4, MAP4K4, MAPK1, MAPK14, MAPK8, MAPKAP1, MAPKAPK2, MAPRE1, MARCKS, MARCKSL1, MARK1, MARK2, MARK3, MARK4, MARS1,
MATR3, MBD3, MBNL1, MCCC1, MCCC2, MCM2, MCM3, MCM4, MCM5, MCM7, MDH2, MDN1, ME2, MED1, MED12, MED13, MED14, MED16, MED17, MED23, MED24, MED27, MED30, MED4, MELK,
MEMO1, MET, METTL1, METTL13, METTL16, MEX3C, MFAP4, MGME1, MICU1, MICU2, MIDEAS, MIF, MKI67, MLEC, MLF2, MLH1, MLKL, MLLT1, MLST8, MME, MMP14, MOGS, MORF4L1, MORF4L2, MOV10,
MPG, MPHOSPH10, MPO, MPP2, MPRIP, MRE11, MRM1, MRPL11, MRPL12, MRPL15, MRPL16, MRPL18, MRPL19, MRPL2, MRPL22, MRPL3, MRPL4, MRPL40, MRPL41, MRPL43, MRPL44, MRPL45, MRPL48, MRPL51, MRPL52,
MRPL58, MRPL9, MRPS11, MRPS12, MRPS14, MRPS15, MRPS16, MRPS17, MRPS18B, MRPS18C, MRPS2, MRPS21, MRPS22, MRPS23, MRPS26, MRPS27, MRPS28, MRPS31, MRPS34, MRPS35, MRPS5, MRPS6, MRPS7, MRPS9, MRTO4,
MSH2, MSH3, MSH6, MTA2, MTDH, MTFMT, MTHFD1, MTHFD1L, MTOR, MTPN, MTREX, MVB12A, MVB12B, MVP, MYBBP1A, MYCBP, MYCBP2, MYH10, MYH13, MYH14, MYH4, MYH7, MYH7B, MYH9, MYL12A,
MYL6, MYL6B, MYLK2, MYO15B, MYO18A, MYO1A, MYO1B, MYO1C, MYO1D, MYO3B, MYO6, NAA15, NAA38, NACA, NACC1, NAP1L1, NAP1L4, NAPA, NARS1, NARS2, NAT10, NBN, NBPF8, NBR1, NCAPD2,
NCAPD3, NCAPG, NCAPH, NCBP1, NCCRP1, NCOA3, NCOA7, NCOR1, NCOR2, NDC80, NDUFA2, NDUFS1, NDUFS3, NEBL, NEDD4, NEFH, NEK9, NELFA, NELFB, NELFCD, NELFE, NELL1, NEXN, NFATC2IP, NFIC,
NFKB1, NFKB2, NIBAN2, NIF3L1, NIP7, NIPBL, NIPSNAP1, NIPSNAP2, NISCH, NKRF, NME1, NME2, NMT1, NOA1, NOB1, NOC2L, NOC3L, NOC4L, NOLC1, NOM1, NONO, NOP14, NOP16, NOP2, NOP53,
NOP56, NOP9, NOS2, NPLOC4, NPM1, NQO1, NQO2, NR2C2, NR2F2, NR2F6, NRIP1, NSF, NSMAF, NSRP1, NSUN2, NSUN4, NSUN5, NTPCR, NUAK1, NUCLEOLIN, NUDC, NUDT1, NUDT16, NUDT16L1, NUDT21,
NUF2, NUFIP2, NUMA1, NUP153, NUP155, NUP188, NUP205, NUP210, NUP214, NUP37, NUP88, NUP93, NUSAP1, NXF1, OFD1, OGDH, OLA1, ORC2, ORC3, OXSR1, P4HA2, P4HB, PABPC1, PABPC1L, PABPC3,
PABPC4, PABPC5, PABPN1, PACS1, PAFAH1B3, PAICS, PAIP1, PAIP2, PAK1, PAK4, PALM2AKAP2, PAN2, PARD3, PARN, PARP1, PARP4, PARVA, PARVB, PATL1, PAWR, PAXIP1, PBRM1, PBXIP1, PCBD1, PCBP1,
PCBP2, PCBP3, PCCA, PCCB, PCF11, PCID2, PCM1, PCMT1, PDCD10, PDCD6, PDCD6IP, PDE4DIP, PDF, PDHA1, PDHB, PDIA3, PDIA4, PDIA6, PDLIM7, PDPK1, PDXK, PEBP1, PECR, PEG10, PEG3,
PELP1, PES1, PFDN2, PFKL, PFKM, PFKP, PFN1, PFN2, PGAM1, PGAM2, PGAM4, PGAM5, PGD, PGK1, PHB1, PHB2, PHF3, PHF5A, PHGDH, PHLDB3, PI4KA, PICALM, PIGK, PIK3CA, PIK3CB,
PIK3R1, PIK3R2, PIK3R3, PIK3R4, PIM1, PIN1, PIP, PIP4K2A, PKM, PKN1, PKN2, PKP1, PKP3, PLA2G7, PLCD3, PLEC, PLK1, PLOD1, PLOD3, PLRG1, PLS3, PMVK, PNKP, PNN, PNO1,
PNP, PNPLA6, POF1B, POFUT2, POGZ, POLB, POLD1, POLD2, POLD3, POLDIP2, POLDIP3, POLE, POLG, POLG2, POLR1A, POLR1C, POLR1E, POLR1G, POLR2A, POLR2B, POLR2C, POLR2D, POLR2E, POLR2H, POLR2I,
POLR3A, POLR3C, POLR3D, POLR3E, POLRMT, POM121, POP1, POP4, POP5, POTEE, POTEF, PPA1, PPIA, PPID, PPIG, PPIH, PPIL1, PPIL4, PPL, PPP1CA, PPP1CB, PPP1CC, PPP1R10, PPP1R12A, PPP1R9B,
PPP2CA, PPP2R1A, PPP2R1B, PPP2R2B, PPP2R5E, PPP3CA, PPP3CB, PPP6R3, PPRC1, PPT1, PRDX1, PRDX2, PRDX3, PRDX4, PRDX6, PREPL, PRH2, PRKAA1, PRKAA2, PRKAB1, PRKAB2, PRKACA, PRKAG1, PRKAG2, PRKAR1A,
PRKAR1B, PRKAR2A, PRKAR2B, PRKCA, PRKCD, PRKCI, PRKCSH, PRKCZ, PRKDC, PRKG1, PRKRA, PRMT1, PRMT5, PROSER2, PRP4K, PRPF19, PRPF3, PRPF31, PRPF38B, PRPF39, PRPF4, PRPF40A, PRPF6, PRPF8, PRPH,
PRR5, PRRC2A, PRRC2C, PSMA1, PSMA2, PSMA4, PSMA6, PSMA7, PSMB1, PSMB2, PSMB4, PSMB5, PSMB6, PSMC1, PSMC2, PSMC3, PSMC4, PSMC5, PSMC6, PSMD1, PSMD11, PSMD12, PSMD13, PSMD2, PSMD3,
PSMD4, PSMD9, PSME3, PSPC1, PTBP1, PTBP3, PTCD3, PTGES3, PTGR3, PTK2B, PTMA, PTPN11, PTPN23, PTRH2, PTS, PUF60, PUM1, PUM2, PUM3, PURA, PURB, PUS1, PUS7, PUS7L, PWP1,
PYCR1, PYCR2, PYCR3, PYGL, PYM1, QARS, QDPR, QKI, QPCT, QPCTL, RAB10, RAB11FIP5, RAB15, RAB1A, RAB33B, RAB35, RAB39A, RAB3GAP2, RAB7A, RAC1, RAC2, RACGAP1, RACK1, RAD18, RAD21,
RAD50, RAE1, RAI14, RALY, RAMAC, RAN, RANBP1, RANBP2, RANBP6, RANGAP1, RAP1B, RAP2B, RARS1, RARS2, RASAL3, RAVER1, RBBP4, RBBP5, RBBP6, RBBP7, RBM10, RBM12, RBM14, RBM15, RBM17,
RBM19, RBM22, RBM25, RBM26, RBM27, RBM28, RBM3, RBM34, RBM39, RBM4, RBM42, RBM43, RBM45, RBM47, RBM4B, RBMX, RBMXL2, RCBTB1, RCC1, RCC2, RCN1, RCN2, RCOR1, RDX, RECQL,
RFC1, RFC2, RFC3, RFC4, RFC5, RICTOR, RIF1, RIMS2, RING1, RIOK1, RMDN3, RNASEH1, RNF149, RNF2, RNMT, RO60, ROCK2, RPA1, RPA2, RPA3, RPF2, RPL10, RPL10A, RPL10L, RPL11,
RPL12, RPL13, RPL13A, RPL13AP3, RPL14, RPL15, RPL17, RPL18, RPL18A, RPL19, RPL21, RPL22, RPL23, RPL23A, RPL24, RPL26, RPL26L1, RPL27, RPL27A, RPL28, RPL29, RPL3, RPL30, RPL31, RPL32,
RPL34, RPL35, RPL35A, RPL36, RPL36A, RPL36AL, RPL37, RPL37A, RPL38, RPL3L, RPL4, RPL5, RPL6, RPL7, RPL7A, RPL7L1, RPL8, RPLP0, RPLP0P6, RPLP1, RPLP2, RPN1, RPN2, RPP30, RPP38,
RPS10, RPS10P5, RPS11, RPS12, RPS13, RPS14, RPS15, RPS15A, RPS16, RPS17, RPS19, RPS19BP1, RPS2, RPS20, RPS21, RPS23, RPS24, RPS25, RPS26, RPS27, RPS27L, RPS28, RPS29, RPS3, RPS3A,
RPS4X, RPS4Y1, RPS4Y2, RPS5, RPS6, RPS6KA1, RPS6KA3, RPS6KA4, RPS6KA6, RPS6KB2, RPS7, RPS8, RPS9, RPSA, RPTN, RPUSD2, RRBP1, RRP1, RRP12, RRP1B, RRS1, RSL1D1, RTCA, RTCB, RTRAF,
RUVBL1, RUVBL2, RXRB, S100A10, S100A11, S100A16, S100A2, S100A6, S100A7, S100A8, S100A9, SACK1H, SAFB2, SAMHD1, SAR1B, SARS1, SART1, SART3, SATB1, SCAF11, SCAF4, SCAP, SCIN, SCN1A, SCRIB,
SCYL2, SDAD1, SDCBP, SDHA, SDHB, SEC11A, SEC11C, SEC13, SEC16A, SEC23A, SEC23B, SEC24A, SEC24B, SEC24C, SEC31A, SEC31B, SEC61B, SEH1L, SEMG2, SENP3, SEPTIN2, SEPTIN7, SEPTIN9, SERBP1, SERPINB12,
SERPINB13, SERPINB2, SERPINB3, SERPINB4, SERPINH1, SET, SETX, SF1, SF3A1, SF3A2, SF3A3, SF3B1, SF3B2, SF3B3, SF3B4, SF3B5, SFN, SFPQ, SGPL1, SHC1, SHMT2, SHOC2, SHROOM3, SIK2, SIK3,
SIN3A, SIPA1L2, SLC1A3, SLC25A1, SLC25A10, SLC25A13, SLC25A22, SLC25A3, SLC25A31, SLC25A4, SLC25A5, SLC25A6, SLC27A2, SLC2A1, SLC3A2, SLC4A5, SLC7A6, SLIRP, SLK, SLTM, SLX9, SMARCA2, SMARCA4, SMARCA5, SMARCAD1,
SMARCAL1, SMARCB1, SMARCC1, SMARCC2, SMARCD1, SMARCE1, SMC1A, SMC2, SMC3, SMC4, SMCHD1, SMN2, SMTN, SMU1, SMURF1, SMURF2, SND1, SNRNP200, SNRNP27, SNRNP40, SNRNP70, SNRPA, SNRPA1, SNRPB, SNRPB2,
SNRPC, SNRPD1, SNRPD2, SNRPD3, SNRPE, SNRPF, SNRPG, SNU13, SNUPN, SNW1, SNX3, SOS1, SOX15, SPATS2L, SPCS1, SPCS2, SPCS3, SPECC1, SPECC1L, SPG7, SPOUT1, SPR, SPRR1B, SPTAN1, SPTBN1,
SPTBN2, SQSTM1, SREK1, SRI, SRM, SRP14, SRP19, SRP54, SRP68, SRP72, SRP9, SRPK1, SRPRA, SRPRB, SRRM1, SRRM2, SRRT, SRSF1, SRSF10, SRSF11, SRSF2, SRSF3, SRSF4, SRSF5, SRSF6,
SRSF7, SRSF9, SSB, SSBP1, SSR1, SSR4, SSRP1, STAG1, STAT1, STAT5B, STAU1, STBD1, STIP1, STK10, STK3, STK31, STK33, STK4, STMN1, STOM, STON2, STRAP, STRBP, SUB1, SUCLA2,
SUGT1, SUMO1, SUMO2, SUPT16H, SUPT4H1, SUPT5H, SUPV3L1, SURF4, SURF6, SUSD1, SVIL, SYCP2, SYK, SYMPK, SYNCRIP, SYNE1, SYNGAP1, SYNPO, TAF12, TAF15, TAF9, TAGLN2, TANK, TAOK1, TAOK2,
TARDBP, TARS1, TARS2, TBC1D15, TBC1D2B, TBK1, TBKBP1, TBL1XR1, TBL2, TCERG1, TCIRG1, TCOF1, TCP1, TDP1, TDRD5, TECR, TEFM, TENM3, TEX10, TF, TFAM, TFB2M, TFG, TFPI, TFRC,
TGM1, TGM3, THBS1, THEM6, THOC1, THOC2, THOC6, THRAP3, THUMPD1, THYN1, TIA1, TIAL1, TIMM50, TJP1, TJP2, TLN1, TMC1, TMED10, TMED2, TMED9, TMEM109, TMEM160, TMEM214, TMOD3, TMPO,
TNF, TNFRSF1B, TNIK, TNK1, TNK2, TNKS, TNPO1, TNRC6A, TNRC6B, TOE1, TOGARAM1, TOMM34, TOP1, TOP2A, TOP2B, TOX4, TP53, TP53BP1, TPI1, TPM1, TPM2, TPM3, TPM4, TPR, TRA2A,
TRA2B, TRAP1, TRIM21, TRIM24, TRIM25, TRIM28, TRIM29, TRIM45, TRIM56, TRIP12, TRIP13, TRMT112, TRMT2A, TRMT6, TRMT61A, TRUB1, TSG101, TSLIG2, TSLIG3A, TSLIG3B, TSLIG3C, TSN, TSR1, TSR2, TTBK2,
TTC21B, TTC9C, TTK, TTLL12, TTN, TUBA1A, TUBA1B, TUBA1C, TUBA3E, TUBA4A, TUBA8, TUBB, TUBB1, TUBB2A, TUBB2B, TUBB3, TUBB4A, TUBB4B, TUBB6, TUBB8, TUBG1, TUBGCP2, TUBGCP3, TUFM, TUT4,
TWF1, TXN, TYMS, U2AF1, U2AF2, U2SURP, UACA, UBA5, UBA52, UBAP2L, UBASH3B, UBB, UBC, UBD, UBE2M, UBE2N, UBE2NL, UBE2Q1, UBE4B, UBL4A, UBL5, UBN1, UBR3, UBR4, UBR5,
UBTF, UCHL5, UCK2, UFL1, UGDH, UHRF1, ULK3, UNC45A, UNC80, UPF1, UPF2, USP10, USP39, USP48, USP7, USP9X, UTP14A, UTP18, UTP23, UTP3, UTRN, VAMP8, VAPA, VARS1, VARS2,
VASP, VAV2, VAV3, VCAM1, VCL, VCP, VDAC1, VDAC2, VDAC3, VIM, VMAC, VPS13D, VPS28, VPS33B, VPS35, VPS37B, VPS41, VRK1, VSIG8, VTA1, VTN, WAPL, WBP2, WBP4, WDFY3,
WDR1, WDR11, WDR18, WDR33, WDR36, WDR45B, WDR5, WDR6, WDR62, WDR77, WIZ, WNK4, XAB2, XPA, XPO1, XPO5, XPO6, XPOT, XRCC1, XRCC5, XRCC6, XRN2, YAE1, YARS1, YARS2,
YBEY, YBX1, YBX3, YES1, YTHDC2, YTHDF1, YTHDF2, YTHDF3, YWHAB, YWHAE, YWHAG, YWHAQ, YWHAZ, YY1, ZC3H11A, ZC3H14, ZC3H15, ZC3H18, ZC3H4, ZC3HAV1, ZC3HAV1L, ZCCHC3, ZCCHC8, ZFP91, ZFR,
ZNF24, ZNF326, ZNF510, ZNF512B, ZNF638, ZNF787, ZNHIT3, ZRANB2, ZSWIM9, ZYX
